# TG(20:0/18:1(11Z)/20:3n6)

Organism: Homo sapiens
Source: Harmonizome dataset HMDB Metabolites of Enzymes
Set type: metabolite
Association: protein-metabolite associations by manual literature curation
Measurement: association by literature curation

Genes (34):
LIPE, PNPLA4, CETP, CPT1A, CES1, CPT2, MTTP, MOGAT3, SLC27A1, MOGAT1, DGAT1, PNLIPRP2, APOA1, CEL, PNLIP, MGLL, CD36, LIPA, PLB1, LPL, APOE, LIPC, MOGAT2, LIPF, APOB,
LIPG, PNLIPRP1, PNPLA3, APOA5, APOC3, CPT1B, APOA4, P4HB, DGAT2

Link: http://www.hmdb.ca/metabolites/HMDB45725
